Sleep Disorders, Circadian Rhythm
Homo sapiens, Comparative Toxicogenomics Database

Identifier: MESH:D020178

Marker or mechanism genes (5):
- RORC (RAR related orphan receptor C): PMID 25395965
- AANAT (aralkylamine N-acetyltransferase): PMID 12736803
- BHLHE40 (basic helix-loop-helix family member e40): PMID 25395965
- CRY1 (cryptochrome circadian regulator 1): OMIM 614163
- NFIL3 (nuclear factor, interleukin 3 regulated): PMID 25395965
